positive regulation of brain-derived neurotrophic factor receptor signaling pathway
Homo sapiens, Gene Ontology annotations

Any process that activates or increases the frequency, rate or extent of signaling via the brain-derived neurotrophic factor receptor signaling pathway.

Identifier: GO:0031550
Synonyms: positive regulation of BDNF receptor signaling pathway; positive regulation of BDNF receptor signalling pathway; positive regulation of brain-derived neurotrophic factor receptor signalling pathway; up regulation of brain-derived neurotrophic factor receptor signaling pathway; up-regulation of brain-derived neurotrophic factor receptor signaling pathway; upregulation of brain-derived neurotrophic factor receptor signaling pathway
Parent terms: is a positive regulation of signal transduction; is a regulation of brain-derived neurotrophic factor receptor signaling pathway
Regulates: positively regulates brain-derived neurotrophic factor receptor signaling pathway
Aspect: biological process
Evidence codes: ISS sequence or structural similarity; TAS traceable author statement

Genes annotated directly (2):
- SLC2A4 (solute carrier family 2 member 4): acts upstream of or within, ISS
- BDNF (brain derived neurotrophic factor): involved in, TAS (part of collateral sprouting; occurs in retina) PMID:19036963
